Disease: Prodrome
Species: Homo sapiens
Database: DisGeNET, all sources
UMLS: C0240805
Class: Sign or Symptom

Score below 0.1, mostly text-mined (10):
APOE CFH CD40 COMT IL4 NFKB1 ARHGEF7 ARC ASCC1 H3P40
